Mupirocin
Homo sapiens, DSigDB

Evidence: approved drug, PubChem bioassay activity

Targets (1):
- TDP1 (tyrosyl-DNA phosphodiesterase 1): Potency 0.6684 uM; Potency 1.0323 uM; Potency 1.0593 uM; Potency 1.4581 uM
